Organism: Homo sapiens
Source: Gene Ontology annotations
Aspect: biological process
Evidence codes: IMP mutant phenotype

Genes annotated directly (1):
- TM9SF2 (transmembrane 9 superfamily member 2): involved in, IMP PMID:28404855

Further genes annotated to more specific terms (3):
CTNNB1, PXYLP1, TCF7L2

GO term: regulation of heparan sulfate proteoglycan biosynthetic process
Any process that modulates the rate, frequency or extent of heparan sulfate proteoglycan biosynthesis. Heparan sulfate proteoglycan biosynthetic processes are the chemical reactions and pathways resulting in the formation of the heparan sulfate proteoglycan, which consists of a core protein linked to a heparan sulfate glycosaminoglycan. The heparan sulfate chain is composed of the repeating disaccharide unit beta-(1,4)-N-acetyl-D-glucosamine-alpha-(1,4)-hexuronic acid.
Identifier: GO:0010908
Parent terms: is a regulation of protein O-linked glycosylation
Regulates: regulates heparan sulfate proteoglycan biosynthetic process
Child terms with annotated genes: positive regulation of heparan sulfate proteoglycan biosynthetic process (3)
